Transcription factor: DMRTA2 (DMRT like family A2)
Species: Homo sapiens
Database: ChEA3 tissue library, muscle
Content: genes co-expressed with the factor in samples of this tissue

Co-expressed genes (300):
PRDM12, NTN5, MAGEB1, CYP27B1, IGLJ2, CCDC154, ZNF861P, BPIFB4, BPIFB3, TRAJ49, MAGEC1, TRBV20-1, TLX3, DRGX, RP11-342M3.2, RP4-668E10.2, VENTXP5, SOHLH1, RP11-692C24.3, LRRC10B, CTDSP2, C1orf94, MROH3P, RP11-655G22.2, RP11-320N7.1,
SHMT2, CDK4, SPOCK3, OS9, LA16C-349E11.1, DCX, HHIPL2, TRAJ35, PADI3, CELA2B, GLI1, UCN3, MARCHF9, ZBTB39, ALK, RP11-715L17.1, TSPAN31, MARS1, NPIPB1P, RP11-2G1.2, CMTM2, METTL1, SLC26A10P, OLIG2, OPRD1,
HTR3E, TOP3A, PVALEF, FGFR4, RP11-546B8.6, SKP2, ZIM2, TPRX1P1, LACTBL1, KCNC1, NDST4, B4GALNT1, CXorf65, GS1-590J6.2, RP11-551L14.7, ARHGEF25, PIP4K2C, JAKMIP2, FUT2BP, POU4F1, PEG3, SPATA31C2, TP73, DTX3, TFAP2E,
OTX1, MARK2P9, EYA2, CTD-2343P13.1, NKX2-4, TRAJ32, AKAP8P1, MYOD1, EEF1AKMT3, RPP40P2, FBXO41, TBCD, TSFM, RP11-262H14.5, CAMK2N2, MBD6, LMTK1, ZDHHC22, BRINP1, CBX2, FOXD4L1, FCRLA, RIPPLY1, NXPH4, GNG13,
RAI1, RP11-571M6.15, CARD9, RP11-21I4.3, RP1-85D24.3, EFHD2, GBX2, TMEM151B, CTD-2318O12.1, TSPY5P, CTC-278L1.1, RP11-22B23.2, OVOL3, RP11-365D9.1, INHBC, E2F2, AGAP2, GP6, ZNF804A, GID8, RP11-168P6.2, OTUD3, NELFCD, RP11-261B23.2, RP1-224A6.8,
KIF18B, LMX1B, SNX18P7, TMSB15A, RRM2, RP11-267C16.2, PPP4R4, UBE2C, SOX8, AC005077.7, CHST8, SAPCD2, CENPO, E2F1, NCAPD2, EIF4A3, TRAJ36, CTA-246H3.11, FOXO3B, PTGER4P2, TOX3, SMCR8, GTSE1, PAX2, TMEM278,
PROP1, ADM5, MYCN, SRP68P2, SEZ6, MTND2P15, MGAT5B, INCENP, HES3, CENPF, CIMIP2C, RP11-640I15.2, TRAJ13, FOXD4L3, ARRB1, FOXD4, PGAM5P1, FANCB, TRAJ48, SKA3, ESPL1, USP22, C21orf58, F12, CD7,
WDR75, KRT18P24, DDX27, CIP2A, N4BP3, MKI67, AURKA, ZNF29P, MEST, ZBED4, SLC25A24P2, AP006288.1, TROAP, FBL, NBPF4, HMGB1, NUP85, SPAG5, TRAJ6, ERCC6L, CSE1L, TNPO2, OR10R1P, ZNF887P, TEX14BP,
TACC3, TMEM190, TSHZ3, PIPOX, MSH2, SPDYE20P, RP11-564D11.3, FAM110A, SNRPFP4, VENTXP3, BNIP3P17, KIAA1614, KCNK5, QSOX2, FOXM1, CICP16, ASF1B, OGFOD3, RP11-68D16.1, RCC2, TUBA1B, TOP2A, RP11-597M17.3, BLM, KIF4A,
INSM1, GPR62, TRAJ8, KRABD5P1, NELL1, PRPSAP2, MYBL2, AP000889.1, DDX12P, MED22, RRP1B, KRT18P27, SKOR1, PLCG1, MAGEB18, LMNB1, MAPK15, CENPA, AC005077.14, PASK, PKN3, RP11-406A20.5, ANKS6, RFC3, TRIM62,
KIFC1, CDCA5, UHRF1, HNRNPA2B1, TRAJ29, RAD54L, DBX1, NCAPG2, TICRR, RP1-85D24.1, SORCS1, TRAJ55, PSRC1, SRSF2, LUZP2, NECTIN1, HNRNPD, PKMYT1, KRT80, NCAPD3, RP11-746P2.3, RPL21P103, ATP23, RP5-1168A5.1, NUP188,
CHRFAM7A, NUDT21, NDOR1, LZTS2, DBH, CAD, DSN1, CCNB2, CDK2AP2P2, ANKRD34B, PAX5, TRAJ57, RUMY1, NSD2, LAS1L, SNRNP200, SACK1D, SUZ12, LRP5L, DBIP2, SMC4, SYT8, GEN1, ZSWIM4, AC068134.10
